# primary coenzyme Q10 deficiency 3

Organism: Mus musculus
Source: Alliance of Genome Resources disease annotations
Evidence codes: IEA electronic annotation

A primary coenzyme Q10 deficiency that has material basis in an autosomal recessive mutation of the PDSS2 gene on chromosome 6q21.

Associated genes (1):
- Pdss2 (prenyl (solanesyl) diphosphate synthase, subunit 2): implicated via orthology, IEA based on PDSS2 (Hsa)

Identifier: DOID:0070240
Synonyms: COQ10D3; PDSS2-related condition
Parent terms: is a coenzyme Q10 deficiency disease
